# allergic disease

Organism: Xenopus tropicalis
Source: Alliance of Genome Resources disease annotations
Further genes annotated only to more specific terms: 424
Evidence codes: IEA electronic annotation

An immune system disease that is an exaggerated immune response to allergens, such as insect venom, dust mites, pollen, pet dander, drugs or some foods.

Associated genes (81):
- ace (angiotensin I converting enzyme): implicated via orthology, IEA based on ACE (Hsa)
- adrb1 (adrenoceptor beta 1): implicated via orthology, IEA based on Adrb1 (Rno)
- agt (angiotensinogen): implicated via orthology, IEA based on AGT (Hsa) | marker via orthology, IEA based on AGT (Hsa)
- akr1b1 (aldo-keto reductase family 1, member B1 (aldose reductase)): implicated via orthology, IEA based on Akr1b1 (Rno)
- arg1 (arginase 1): implicated via orthology, IEA based on ARG1 (Hsa)
- arg2 (arginase 2): implicated via orthology, IEA based on ARG2 (Hsa)
- arhgap28 (Rho GTPase activating protein 28): implicated via orthology, IEA based on ARHGAP28 (Hsa)
- azgp1 (provisional) (alpha-2-glycoprotein 1, zinc-binding (provisional)): implicated via orthology, IEA based on RT1-A1 (Rno)
- btk (Bruton tyrosine kinase): implicated via orthology, IEA based on Btk (Rno)
- ccl5 (chemokine (C-C motif) ligand 5): marker via orthology, IEA based on Ccl5 (Rno)
- ccr2 (chemokine (C-C motif) receptor 2): implicated via orthology, IEA based on CCR1 (Hsa)
- cd14 (CD14 molecule): implicated via orthology, IEA based on CD14 (Hsa)
- cdhr3 (cadherin related family member 3): implicated via orthology, IEA based on CDHR3 (Hsa)
- col6a6 (collagen, type VI, alpha 6): implicated via orthology, IEA based on COL6A5 (Hsa)
- ctsg (cathepsin G): marker via orthology, IEA based on CMA1 (Hsa)
- ctss (cathepsin S): implicated via orthology, IEA based on CTSS (Hsa)
- cxcr3.2 (C-X-C motif chemokine receptor 3 gene 2): implicated via orthology, IEA based on Cxcr3 (Rno)
- cysltr1 (cysteinyl leukotriene receptor 1): implicated via orthology, IEA based on CYSLTR1 (Hsa)
- dennd1b (DENN/MADD domain containing 1B): implicated via orthology, IEA based on DENND1B (Hsa)
- dhodh (dihydroorotate dehydrogenase (quinone)): implicated via orthology, IEA based on Dhodh (Rno)
- egfr (epidermal growth factor receptor): implicated via orthology, IEA based on EGFR (Hsa)
- fcgr1 (Fc receptor, IgG, high affinity I): implicated via orthology, IEA based on FCGR2A (Hsa)
- fcrla (high affinity immunoglobulin gamma Fc receptor I): implicated via orthology, IEA based on FCGR2A (Hsa)
- fcrlb (Fc receptor like B): implicated via orthology, IEA based on FCGR2A (Hsa)
- fgf2 (fibroblast growth factor 2): implicated via orthology, IEA based on FGF2 (Hsa)
- gata3 (GATA binding protein 3): marker via orthology, IEA based on Gata3 (Rno)
- gstm1 (glutathione S-transferase mu 1): implicated via orthology, IEA based on GSTM1 (Hsa)
- ins (insulin): implicated via orthology, IEA based on INS (Hsa)
- kif3a (kinesin family member 3A): implicated via orthology, IEA based on KIF3A (Hsa)
- LOC100490385 (glutathione S-transferase P 1): implicated via orthology, IEA based on GSTP1 (Hsa)
- LOC100490728 (major histocompatibility complex class I-related gene protein-like): implicated via orthology, IEA based on RT1-A1 (Rno)
- LOC100494132 (Fc receptor-like protein 6): implicated via orthology, IEA based on FCGR2A (Hsa)
- LOC100494460 (Fc receptor-like protein 2): implicated via orthology, IEA based on FCGR2A (Hsa)
- LOC100494615 (ovomucoid): implicated via orthology, IEA based on SPINK5 (Hsa)
- LOC100494743 (intercellular adhesion molecule 5): marker via orthology, IEA based on ICAM1 (Hsa)
- LOC100494903 (intercellular adhesion molecule 5): marker via orthology, IEA based on ICAM1 (Hsa)
- LOC101730710 (glutathione S-transferase P 1): implicated via orthology, IEA based on GSTP1 (Hsa)
- LOC116406858 (high affinity immunoglobulin gamma Fc receptor I-like): implicated via orthology, IEA based on FCGR2A (Hsa), FCGR3A (Hsa); IEA based on FCGR2A (Hsa)
- LOC116406860 (Fc receptor-like protein 3): implicated via orthology, IEA based on FCGR2A (Hsa), FCGR3A (Hsa); IEA based on FCGR2A (Hsa)
- lta (lymphotoxin alpha): implicated via orthology, IEA based on LTA (Hsa)
- ltc4s (leukotriene C4 synthase, gene 1): implicated via orthology, IEA based on LTC4S (Hsa)
- ltc4s.2 (leukotriene C4 synthase, gene 2): implicated via orthology, IEA based on LTC4S (Hsa)
- mhc1-uaa (major histocompatibility complex, class I, UA alpha chain): implicated via orthology, IEA based on RT1-A1 (Rno)
- mhc1-uba1.2 (major histocompatibility complex, class 1, UB alpha chain, subfamily 1, member 2): implicated via orthology, IEA based on RT1-A1 (Rno)
- mhc1-uba12 (major histocompatibility complex, class 1, UB alpha chain, subfamily 12): implicated via orthology, IEA based on RT1-A1 (Rno)
- mhc1-uba13 (major histocompatibility complex, class 1, UB alpha chain, subfamily 13, member 1): implicated via orthology, IEA based on RT1-A1 (Rno)
- mhc1-uba13.3 (major histocompatibility complex, class 1, UB alpha chain, subfamily 13, member 3): implicated via orthology, IEA based on RT1-A1 (Rno)
- mhc1-uba13.4 (major histocompatibility complex, class 1, UB alpha chain, subfamily 13, member 4): implicated via orthology, IEA based on RT1-A1 (Rno)
- mhc1-uba15 (major histocompatibility complex, class 1, UB alpha chain, subfamily 15): implicated via orthology, IEA based on RT1-A1 (Rno)
- mhc1-uba16 (major histocompatibility complex, class 1, UB alpha chain, subfamily 16, member 1): implicated via orthology, IEA based on RT1-A1 (Rno)
- mhc1-uba16.2 (major histocompatibility complex, class 1, UB alpha chain, subfamily 16 member 2): implicated via orthology, IEA based on RT1-A1 (Rno)
- mhc1-uba16.3 (major histocompatibility complex, class 1, UB alpha chain, subfamily 16, member 3): implicated via orthology, IEA based on RT1-A1 (Rno)
- mhc1-uba2.2 (major histocompatibility complex, class 1, UB alpha chain, subfamily 2, member 2): implicated via orthology, IEA based on RT1-A1 (Rno)
- mhc1-uba4 (major histocompatibility complex, class 1, UB alpha chain, subfamily 4): implicated via orthology, IEA based on RT1-A1 (Rno)
- mhc1-uba5 (major histocompatibility complex, class 1, UB alpha chain, subfamily 5): implicated via orthology, IEA based on RT1-A1 (Rno)
- mhc1-uba6 (major histocompatibility complex, class 1, UB alpha chain, subfamily 6, member 1): implicated via orthology, IEA based on RT1-A1 (Rno)
- mhc1-uba7.2 (major histocompatibility complex, class 1, UB alpha chain, subfamily 7, member 2): implicated via orthology, IEA based on RT1-A1 (Rno)
- mhc1-uba7.3 (major histocompatibility complex, class 1, UB alpha chain, subfamily 7, member 3): implicated via orthology, IEA based on RT1-A1 (Rno)
- mhc1-uba7.4 (major histocompatibility complex, class 1, UB alpha chain, subfamily 7, member 4): implicated via orthology, IEA based on RT1-A1 (Rno)
- mhc1-uba7.5 (major histocompatibility complex, class 1, UB alpha chain, subfamily 7, member 5): implicated via orthology, IEA based on RT1-A1 (Rno)
- mhc1-uba7.6 (major histocompatibility complex, class 1, UB alpha chain, subfamily 7, member 6): implicated via orthology, IEA based on RT1-A1 (Rno)
- mhc1-uca (major histocompatibility complex, class 1, UC alpha chain): implicated via orthology, IEA based on RT1-A1 (Rno)
- mhc1-uda (major histocompatibility complex, class 1, UD alpha chain): implicated via orthology, IEA based on RT1-A1 (Rno)
- mhc2-daa (major histocompatibility complex, class II, DA alpha): implicated via orthology, IEA based on HLA-DQA1 (Hsa); IEA based on HLA-DQA1 (Hsa), HLA-DRA (Hsa), RT1-Ba (Rno)
- mhc2-dab (major histocompatibility complex, class II, DA beta): implicated via orthology, IEA based on HLA-DQB1 (Hsa), HLA-DRB1 (Hsa); IEA based on HLA-DQB1 (Hsa), HLA-DRB1 (Hsa), RT1-Bb (Rno)
- mif (macrophage migration inhibitory factor): implicated via orthology, IEA based on MIF (Hsa)
- mr1l (major histocompatibility complex, class I-related like): implicated via orthology, IEA based on RT1-A1 (Rno)
- ms4a1 (membrane spanning 4-domains A1): implicated via orthology, IEA based on MS4A2 (Hsa)
- nos2 (nitric oxide synthase 2): implicated via orthology, IEA based on NOS2 (Hsa)
- npsr1 (neuropeptide S receptor 1): implicated via orthology, IEA based on NPSR1 (Hsa)
- ptgs1 (prostaglandin-endoperoxide synthase 1): implicated via orthology, IEA based on Ptgs1 (Rno)
- ptgs2 (prostaglandin-endoperoxide synthase 2): implicated via orthology, IEA based on Ptgs2 (Rno)
- ptprd (protein tyrosine phosphatase receptor type D): implicated via orthology, IEA based on PTPRD (Hsa)
- rcbtb1 (regulator of chromosome condensation (RCC1) and BTB (POZ) domain containing protein 1): implicated via orthology, IEA based on RCBTB1 (Hsa)
- rora (RAR related orphan receptor A): implicated via orthology, IEA based on RORA (Hsa)
- sell (selectin L): implicated via orthology, IEA based on SELP (Hsa)
- selp (selectin P): implicated via orthology, IEA based on SELP (Hsa)
- tap1 (transporter 1, ATP-binding cassette, sub-family B (MDR/TAP)): implicated via orthology, IEA based on TAP1 (Hsa)
- vcam1 (vascular cell adhesion molecule 1): implicated via orthology, IEA based on Vcam1 (Rno)
- XB5960289 (provisional ortholog of Fc receptor like 4): implicated via orthology, IEA based on FCGR2A (Hsa)
- xpc (xeroderma pigmentosum, complementation group C): implicated via orthology, IEA based on XPC (Hsa)

Identifier: DOID:1205
Synonyms: allergic hypersensitivity disease; allergic reaction; allergic reactions; allergies; allergy; atopy
Parent terms: is a immune system disease
Child terms with annotated genes: erythema multiforme (39); drug allergy (78); gastrointestinal allergy (1); latex allergy (1); Sweet syndrome (2); extrinsic asthma (35); pleural tuberculosis (9); aspergillosis (32); hypersensitivity reaction type III disease (22); Delayed Hypersensitivity (98); Immediate Hypersensitivity (470)
